# Ubqln2

Organism: Mus musculus
Source: miEAA, NPInter mature

microRNAs (39):
- mmu-miR-101a-3p
- mmu-miR-10a-3p
- mmu-miR-10b-3p
- mmu-miR-145a-3p
- mmu-miR-155-5p
- mmu-miR-1936
- mmu-miR-297a-3p
- mmu-miR-297b-3p
- mmu-miR-297c-3p
- mmu-miR-302b-3p
- mmu-miR-302c-3p
- mmu-miR-33-3p
- mmu-miR-339-3p
- mmu-miR-3470a
- mmu-miR-376c-3p
- mmu-miR-384-3p
- mmu-miR-425-3p
- mmu-miR-463-3p
- mmu-miR-466a-3p
- mmu-miR-466b-3p
- mmu-miR-466c-3p
- mmu-miR-466d-3p
- mmu-miR-466e-3p
- mmu-miR-466f-3p
- mmu-miR-467a-3p
- mmu-miR-467b-3p
- mmu-miR-467d-3p
- mmu-miR-467e-3p
- mmu-miR-467f
- mmu-miR-467g
- mmu-miR-470-3p
- mmu-miR-489-3p
- mmu-miR-501-3p
- mmu-miR-539-3p
- mmu-miR-669h-3p
- mmu-miR-669k-3p
- mmu-miR-669m-3p
- mmu-miR-670-3p
- mmu-miR-878-3p
